Structure: thyroid follicle
Species: Danio rerio
Database: Alliance of Genome Resources curated wild-type expression
Description: Portion of tissue formed form thyroid follicle cells that forms along the midline in pharyngeal mesenchyme.  The follicles are not encapsulated by connective tissue.
Identifier: ZFA:0001072
Synonyms: thyroid follicles
Parent terms: is a anatomical entity; is a portion of tissue; part of endocrine system
Aspect: zebrafish anatomy

Genes expressed here (29):
- bcl2l1 (BCL2 like 1): (Larval:Protruding-mouth, RNA in situ) PMID:22537491
- ccn1 (cellular communication network factor 1): (Larval:Day 4, RNA in situ) PMID:20503371; (Larval:Day 5, RNA in situ) PMID:20503371
- ccn4b (cellular communication network factor 4b): (Hatching:Long-pec, RNA in situ) PMID:20503371
- ctsba (cathepsin Ba): (Larval:Day 5, RNA in situ) PMID:16680726
- dio2 (iodothyronine deiodinase 2): (Hatching:Long-pec, RNA in situ) PMID:23161551
- duox (dual oxidase): (Larval:Day 4, RNA in situ) PMID:21729873; (Larval:Day 4, RNA in situ) PMID:21737742
- duoxa (dual oxidase maturation factor): (Larval:Day 4, RNA in situ) PMID:21737742
- foxe1 (forkhead box E1): (Larval:Protruding-mouth, RNA in situ) PMID:19488987
- gbp1 (guanylate binding protein 1): (Larval:Day 4, immunohistochemistry) PMID:34194003
- hhex (hematopoietically expressed homeobox): (Larval:Day 4, RNA in situ) PMID:21737742; (Hatching:Long-pec, RNA in situ) PMID:22537491
- iyd (iodotyrosine deiodinase): (Larval:Protruding-mouth, RNA in situ) PMID:21737742; (Larval:Day 4, RNA in situ) PMID:21737742
- jag1a (jagged canonical Notch ligand 1a): (Larval:Protruding-mouth, RNA in situ) PMID:23008514
- jag1b (jagged canonical Notch ligand 1b): (Larval:Protruding-mouth, RNA in situ) PMID:23008514
- met (MET proto-oncogene, receptor tyrosine kinase): (Larval:Day 5, RNA in situ)
- micall1a (MICAL-like 1a): (Larval:Protruding-mouth, RNA in situ) PMID:21035094
- myl9a (myosin, light chain 9a, regulatory): (Larval:Day 5, RNA in situ)
- nkx2-1 (NK2 homeobox 1): (Larval:Protruding-mouth, RNA in situ) PMID:25098637; (Larval:Day 4, RNA in situ) PMID:25098637
- nkx2.4b (NK2 homeobox 4b): (Larval:Day 4, RNA in situ) PMID:21737742; (Larval:Day 4, RNA in situ) PMID:25098637; 6 more
- pax2a (paired box 2a): (Hatching:Long-pec, RNA in situ) PMID:22537491
- pax8 (paired box 8): (Hatching:Long-pec, RNA in situ) PMID:22537491
- rln1 (relaxin 1): (Larval:Day 4, RNA in situ) PMID:22671140; (Larval:Day 5, RNA in situ) PMID:22671140
- slc5a5 (solute carrier family 5 member 5): (Hatching:Pec-fin, RNA in situ) PMID:17611226; (Larval:Day 4, RNA in situ) PMID:29618800; 12 more
- ssr4 (signal sequence receptor, delta): (Larval:Day 5, RNA in situ)
- stub1 (STIP1 homology and U-Box containing protein 1): (Adult, RT-PCR) PMID:34630034
- tg (thyroglobulin): (Larval:Day 4, RNA in situ) PMID:34194003; (Larval:Day 4, RNA in situ) PMID:20503371; 31 more
- tpo (thyroid peroxidase): (Larval:Day 4, RNA in situ) PMID:21737742; (Larval:Protruding-mouth, RNA in situ) PMID:21737742
- tshba (thyroid stimulating hormone subunit beta a): (Larval:Day 4, RNA in situ) PMID:37600710
- tshr (thyroid stimulating hormone receptor): (Larval:Day 4, RNA in situ) PMID:21737742
- wwtr1 (WW domain containing transcription regulator 1): (Hatching:Pec-fin, RNA in situ) PMID:26478012
